mir1291
Homo sapiens, Harmonizome dataset GeneRIF Biological Term Annotations

microRNA 1291. microRNAs (miRNAs) are short (20-24 nt) non-coding RNAs that are involved in post-transcriptional regulation of gene expression in multicellular organisms by affecting both the stability and translation of mRNAs. miRNAs are transcribed by RNA polymerase II as part of capped and polyadenylated primary transcripts (pri-miRNAs) that can be either protein-coding or non-coding. The primary transcript is cleaved by the Drosha ribonuclease III enzyme to produce an approximately 70-nt stem-loop precursor miRNA (pre-miRNA), which is further cleaved by the cytoplasmic Dicer ribonuclease to generate the mature miRNA and antisense miRNA star (miRNA*) products. The mature miRNA is incorporated into a RNA-induced silencing complex (RISC), which recognizes target mRNAs through imperfect base pairing with the miRNA and most commonly results in translational inhibition or destabilization of the target mRNA. The RefSeq represents the predicted microRNA stem-loop. [provided by RefSeq, Sep 2009] (NCBI Entrez Gene Database, 100302221)

Set type: biological term
Association: gene-biological term associations from literature-supported statements describing functions of genes
Measurement: association by literature curation

Genes (4):
- ERN1 (endoplasmic reticulum to nucleus signaling 1)
- MIR1291 (microRNA 1291)
- SLC2A1 (solute carrier family 2 member 1)
- GPC3 (glypican 3)
